microRNA set: NONHSAG010097
Species: Homo sapiens
Database: miEAA, NPInter mature

microRNAs (4):
- hsa-miR-135b-5p
- hsa-miR-136-3p
- hsa-miR-506-3p
- hsa-miR-760
